Organism: Rattus norvegicus
Source: Gene Ontology annotations
Aspect: biological process
Evidence codes: ISS sequence or structural similarity

Genes annotated directly (1):
- Srcin1 (SRC kinase signaling inhibitor 1): involved in, ISS

GO term: positive regulation of protein tyrosine kinase activity
Any process that increases the rate, frequency, or extent of protein tyrosine kinase activity.
Identifier: GO:0061098
Parent terms: is a positive regulation of protein kinase activity; is a positive regulation of peptidyl-tyrosine phosphorylation; is a regulation of protein tyrosine kinase activity
